# HOXD11 (homeobox D11)

Organism: Homo sapiens
Source: RegNetwork

Targets (1):
- MEIS1 (Meis homeobox 1)
